# NUGC-4

Organism: Homo sapiens
Source: Harmonizome dataset Klijn et al., Nat. Biotechnol., 2015 Cell Line Gene Expression Profiles
Set type: cell line
Association: gene-cell line associations by differential expression of gene across cell lines
Measurement: gene expression by RNA-seq

A immortal human stomach-derived cell line cell that has the characteristics: Human cell line derived from signet ring cell carcinoma of stomach. TKG0449 (Deposited from Tohoku Univ.). (Cell Line Ontology, CLO_0050789)

High expression (1244):
TRIM54, TBCK, GPD1, NPC1L1, SLC3A1, SLC23A3, NUDT4, BKGD, NOXO1, SCAP, RAB40B, AVL9, TRAK1, AIMP1, AANAT, RHBDF2, SLC1A1, SHROOM3, MBD5, GLIS3, GMCL1, SLC44A4, SLC35A1, CAPN5, NBR1,
CTDSPL, NR1H3, CLCN2, MTUS1, ANXA4, DNAJC22, LOC100128077, ERBB3, CYSTM1, AQP6, TOB2, ORC4, TMT1B, EFNA2, ACSM3, SEMA4G, RDH5, SH3YL1, NUDT4B, FAM171A1, IGBP1, PTPRK, PMPCA, GRN, MYOM1,
PLLP, MECOM, DPY19L1P1, DHX40, C9orf85, CNNM3, SPATA6L, ELOVL7, KLF5, CDHR5, EPS8, LINC00963, DEPDC1B, CDC42EP4, KLF3-AS1, COLGALT2, ERI2, ACMSD, CEMIP2, AP1S3, GALE, MRPL10, SYNE2, CKMT2, DIAPH2,
SLC67A1-AS, TM9SF3, FMO5, DUSP3, PYCARD-AS1, SPATS2L, LRRC73, CD82, LOC100506860, MAP3K5, UBE2R2, TSPAN3, LMTK1, JUP, ZFPM1, FGD4, WARS2, AIF1L, PDCD6IP, TTYH1, TRPV4, MED13, MVP, THUMPD1, MIR1229,
LGR4, ATR, TMC4, AQP11, SLC25A25-AS1, SLC6A6, SLC37A4, RNF43, PSPH, GET4, PYCARD, GCGR, URGCP, KCNQ1, C3orf38, AGPAT2, AMN, MRPL43, LOC283788, MAGI1, ADAP1, MARVELD3, LLGL2, SLC67A1, NT5C3A,
PREPL, CTSC, TBXAS1, LIPT2, CHST5, ZBTB7A, IL17RE, TOLLIP, SIRT7, LOC100288846, CDC14A, LMBRD1, DBR1, LOC100287896, SLC60A1, SDCBP2, GALNT12, VCAN, IQUB, ARHGEF16, FOXC1, DECR2, PRR13, PLS1, GAREM1,
COX19, DUSP18, LINC00482, PYGB, OTX1, TST, SERPINE3, HNRNPH2, MPC2, TREX1, TRAF6, AHCYL2, ERV3-1, CERS6, STAT6, POLM, SGPP2, SLC6A8, ZDHHC24, PRKAR1B, FRRS1, MYORG, FUT2, CD44, NOSTRIN,
LMTK2, TNRC18, TMEM127, SPHK1, PDE4C, ABHD17B, CLTA, AK1, SFT2D3, FAM135A, RDH12, ACOX1, GJC2, HSD17B12, RNF103, CCDC47, ENTPD6, CLDN15, INO80B, FSCN2, IL17RB, UBAP2, WFIKKN1, LMF1, C1RL,
DAZAP2, CCDC87, PLEKHA7, ZNRF2P1, AQP1, NRARP, PIGN, PSD4, MUC3A, NFE2L2, MPG, PPM1D, RPL36A-HNRNPH2, JAGN1, CAAP1, CASC2, OSBP, NDRG2, GRB10, VWA7, ACADS, MYO15B, VILL, C8G, AKR7L,
TLK2, LPAR2, RPP25L, FOXK1, FAM222B, TRAF7, SLC16A5, GPR35, TMEM41A, CES2, RXRA, ELMO3, NIBAN2, USP54, EHF, TMC5, CAPZA2, CDK9, ESRRA, HYAL1, ARMC7, VMP1, PEX16, MLLT3, ERN2,
SEC16B, SMIM5, AKR7A3, MSLN, HS1BP3, AACS, MIR3615, KCNQ1OT1, SNX13, CFAP73, KCNJ13, SURF1, RALGAPA2, PIK3R1, MINDY4, HGD, SLC38A10, LGALS4, MRPL45P2, H2BC5, TSEN54, FAHD1, NT5C1B, NPDC1, ACSS1,
VGLL4, CHDH, TNFSF10, MYRF, PIK3IP1, NUDT18, BAIAP2-DT, TOM1L1, ZDHHC9, DNAH3, BAIAP2L2, ZNF385C, ACBD5, NADSYN1, BTG1, PLPP6, MET, ALDH3B1, COX11, TCAIM, RAB35, GEMIN2P2, FPGS, TLCD2, OGDH,
NOA1, EIPR1, VAV2, ATF7IP, ZNF117, TJP3, MCRIP2, TAF10, LOC100652758, MIR4800, PTPRH, PPIA, SOX9, ABCB7, CYP51A1-AS1, SPNS2, DYRK2, ZNF747, ARRDC1, CIDEC, EEIG1, TRIM72, ACVR1B, LIME1, PLEKHJ1,
S100A5, GLUD2, GLIDR, DQX1, MZT2A, IQCE, PIGZ, SLC25A5-AS1, CMTM6, ATXN7L3B, SLC39A5, SLC25A38, LY75-CD302, YPEL2, RAB11FIP2, KIAA1671, SEMA6A, ALCAM, CARNS1, IFT70B, TMEM102, NUP214, LZTS3, RELCH, TPRN,
INMT-MINDY4, GPX2, PLXNB1, APPBP2, C2orf15, MAP4K3, ITM2B, VPS37B, CD24, PPP1R26, SLC39A14, ZFAND2B, TPPP, VDR, FARP2, PYM1, MTMR10, TMEM250, MGAT4B, EIF3F, RPS6KB1, PLEKHB2, ARHGAP32, AEBP2, RPS6,
LINC03040, LOC554249, CACFD1, MMEL1, PTRH2, GLB1, NEB, BLOC1S1-RDH5, CDC42EP1, TLL2, PHETA1, EXD3, ANPEP, ZNF292, FBXW5, GRIP2, NHERF2, PIK3C2A, AFAP1-AS1, TOR2A, TLCD3A, CFAP221, CYP2D6, DENND4C, LIAT1,
AMBRA1, ABHD2, NSDHL, TRIM21, CHM, RAB40C, EAF1, IDH3G, SMARCD2, PLPP2, NBR2, ADIPOR2, CDK13, IFT70A, CYB5R2, GRB7, ENTR1, SIRT5, GPN2, TPT1, ANXA9, OLFM2, SEL1L3, FGFR4, ZNF524,
HTATIP2, HIBADH, BRI3BP, GRID2IP, SSPOP, SLC41A2, FKBP1A-SDCBP2, SLC7A7, NBEAL1, FGF7P3, BICDL3P, BRD10, LOC283335, APOM, ITGB4, RHOF, COQ4, CCDC12, CRACD, RASA4B, DAB2IP, ADI1, RASA4, NAA60, SPRING1,
ZNF425, DNAJC30, CARMIL1, SNHG7, AFTPH, LAD1, BPTF, PRXL2B, KCNK7, SH3GLB2, CCDC57, TMEM86A, ARRDC4, POTEKP, ATP6V0C, CREB5, DCAF6, PLXNB2, MARK2, TMEM120B, TAX1BP1, EIF4B, RBM47, TNS1, CMTM8,
NHEJ1, PLD1, NOTUM, VSIG10L, SYNRG, SERINC5, MAP3K20-AS1, KCNH3, TSPAN1, ENDOV, SEC16A, LOC728730, SURF4, STX3, GP1BA, DLG3, NME6, UNC13B, USP42, H2BC6, PRSS8, RNF113A, SMC5, SPATS2, SLC16A4,
MIR4685, ARL9, SRSF8, TSGA10, SLC12A2, GOLGB1, EFNB1, ABCC3, TGOLN2, EEF2, PMM2, MIR4461, SEPTIN9, RNF103-CHMP3, BBC3, CDHR2, CPTP, TAPBPL, MUC3B, BBS1, INPP1, SACK1E, RASAL1, PGAM2, NUDT16,
STX12, TRUB2, CNOT12, OXLD1, CTTNBP2NL, RECQL5, TMEM141, TCF3, DOLPP1, CASKIN1, FA2H, KLF3, NT5C, NBEAL2, RAD51L3-RFFL, TJP2, SLC35D2, CNPPD1, TPGS1, ATP1B1, CAPN12, PABIR1, PKN3, TMBIM6, VWA5A,
PNPLA2, NACC2, ITGAM, MYO5B, LZTS2, RFFL, ABTB1, SLC12A2-DT, BFSP1, COG1, MLXIPL, FRMD3, KIAA0513, MRPS7, ARID3C, TNFRSF11A, ISG20, RNU2-1, RNU2-2, MUC12, INO80B-WBP1, GPR107, AXIN1, CHMP6, KRCC1,
OSBPL5, ZNF658, PLEKHM1, ATXN7L3, RNF13, GCSHP3, SMAGP, HMOX2, UCN, TPRG1L, GATAD1, RABGAP1L, RAB10, EOLA1, LIMK2, MXD4, ORAI3, EMD, MAN2A1, GGT1, TFCP2L1, PNPO, RMRP, CBX4, DNAH12,
DENND2D, ACE, TMLHE, SLC35E4, ZNF185, PNKD, PKP4, TOR4A, USP32, LOC100129484, PDK2, PKLR, NACA4P, PPP3CA-DT, CHRNE, MYO18A, CMPK1, ATP11C, ST6GALNAC4, AGBL3, TMEM45B, SHBG, TOR1A, ECI1, RAPGEF5,
CHCHD10, UBXN1, MFHAS1, ZDHHC7, SMPD3, UNC5CL, GOLGA1, TNFSF13, CHKA, TACO1, MRPS2, ZFR2, SEPHS2, CRAT, MIR4728, PGLS, LFNG, PTER, ARSD, COX6A1, ENOX2, MKRN2OS, ID2-AS1, TTC38, CYP3A5,
MSMP, EEF1G, PTPN23, WWP1, LRP6, EDF1, TMEM140, SMIM22, MTMR1, TBC1D22A, HOMER2, BBLN, RUNDC1, ELF4, KANK1, TMEM248, STAB2, RETREG2, NOXA1, CYB5D2, ALKBH7, LOC648771, IGF2BP3, DNASE1L1, RPL10,
HERPUD2, ABHD3, ATG7, ZNF513, COL9A3, DPY19L1, TRNP1, DDX54, MIR4263, CRIP1, SLC39A4, MIR3654, ALOX12B, ZFP36L2, RSL1D1, ASXL2, ATP8B3, QRSL1, LENG9, WIPI2, IQGAP2, AKAP13, RNASEH1, DNAJC7, CHMP3,
SSR4, IRAK1, PLEKHA5, FGFR3, RSPH3, SETD2, GALNT4, FBXO21, SUGT1P3, LOC100134368, GSR, GPT, CLTC, LBX2, DUSP8, DDB2, UNC50, C9orf163, BFAR, SQSTM1, MIEN1, ERBB2, SLC10A5, SUMF2, GMDS,
LYN, PNRC1, GRHPR, FXN, POC1B-GALNT4, PGAP6, ANKRD6, DYNLT4, SYNGR2, CORO2A, ATP5F1D, RHBDF1, MBNL3, BAZ2B, KRTCAP3, CDC37L1, TSPO, SIGIRR, SMARCE1, MYH14, TMBIM1, ACTL10, PLEKHB1, BTBD7, ARHGEF37,
MISP, SLC25A10, TOB1, MUC1, PEX11A, TTYH3, RALGPS1, MGRN1, EPHB4, PDE5A, TSLIG2, ZNF75D, MMAA, BRI3, VIL1, BLOC1S1, RGP1, TMEM177, KDM4C, USF3, DCAF7, TMEM144, FAM3A, SLC43A2, NDUFA10,
MIR1227, LRP8, GTF2H1, SBF2-AS1, ACSL5, NUDT22, TMEM38A, ABCC4, ACSL1, ZDHHC5, MYO1D, FREY1, LMBR1, HTR2B, FOXP1, HOMEZ, LOC390937, ZBED3, LBX2-AS1, VPS41, ADD3-AS1, CYP51A1, BET1L, LOC100129034, TMC7,
GSDMB, FTCD, KALRN, PRPSAP1, PDZK1, RPL7A, MIR4315-1, MPST, GORASP2, TNIP1, TSPAN31, TCF7L2, AGFG2, CNNM3-DT, CASZ1, ZNF467, METTL2A, RMND5A, RASSF3, EEF1B2, TMX2, HDHD3, BTBD2, SIK2, SDSL,
LARGE1, NHSL3, TMED4, VPS51, DBNL, PTGES2, DNM2, SLC44A1, CTSH, MIF4GD, DCP1B, ESAM, DHRS11, SULT1A1, LRRC75B, RAB43, MMGT1, CLINT1, ZNF12, FKBP9, PLEKHG6, COX5B, NOTCH1, ESR2, WDFY3,
PAQR5, GDE1, INAVA, WASHC4, UNC93B1, PIWIL4, CAMSAP3, PHF14, AJM1, RTN4R, TCIRG1, PRODH, PLPP1, CRACR2B, AGMAT, RNFT1, ANO7, FRMD4B, LSS, PLXNB3, MUC20, XPC, CHP1, TMEM179B, BIRC6,
ITGB8, SPPL3, SUCLG2, TNFSF12-TNFSF13, DUS1L, TMEM185A, CALML4, CEP95, MACROD1, CEP76, TMEM168, GFER, LOC643770, COL5A3, CAT, BACE2, TMEM106B, ACP1, EIF2AK1, LDAF1, PPFIBP2, BTD, ZNF763, SPATA2L, SLC67A2,
PPP4C, LOC100652999, ZNF654, CSRNP1, DOK4, TMEM9B, FLJ45513, SPATA20, PIGV, LINC02878, RHOU, TMEM54, TIMM10B, SNX19, ZNF446, TMEM238, PIP5K1C, ZNF830, ITPRID2, RESF1, STARD10, LGALS9, ANO6, ABTB2, DDI2,
RAG1, LOC100506235, C1QL3, PRRC2B, ATP6V1B1, KIAA1143, UQCRC2, SLC25A5, PEX12, PLEKHA1, MSI2, CARHSP1, LSM12, PGPEP1, TRIM68, ACACB, EIF4EBP3, DRC12, BLOC1S4, B3GNT7, TOPORS, NAGLU, TNFRSF14, UQCRC1, RPL14,
TLK1, RILP, CIRSR, TREX2, IFITM10, NICOL1, PPP6C, GIGYF2, PALB2, SPOP, SLC23A1, TMEM134, SH3BGRL2, SREBF2, TMX2-CTNND1, APP, AHR, OVCA2, ENTPD5, TRPM4, MIA2, MYADML2, NPB, PNCK, C1GALT1,
TTC39A, CORO1B, KANSL1L, ST6GALNAC2, DDX42, NCOA4, EOLA2-DT, CBX8, AKAP1, PPARA, PGAP3, DDX31, ACAA1, PPM1B, PTGR1, PLEKHA6, KATNIP, DCAF10, ZDHHC12, EOLA1-DT, PLCB3, ABCA2, VMO1, MAP2K3, REXO4,
LMNTD2, FDFT1, PPIL6, TBC1D30, CS, PSPN, TMEM87B, PCBP2, PAOX, SHB, SCRN3, PCSK7, BRD3, ARMCX5, PPP4R3B, ZNF688, ARL16, COXFA4, BHLHE41, EIF1, LOC730081, SLC35C1, MYCL, ENDOD1, ERMAP,
NR3C2, CTDSP1, RAB11FIP4, BBS12, NUMB, CCT6B, DTX4, LRIG1, TTC16, CHCHD2, MRPL42P5, CARD9, FHIP1B, ASB6, GMIP, ARRDC2, ACSL3, MBD6, HPS1, ZNF652, HSD17B1, DYRK1B, SNHG16, WFDC21P, FERMT1,
MIR4701, LOC729737, EGFL7, IGF1R, RAC1, LINC00910, SLC12A7, CMTM7, CTNND1, ACACA, MYD88, ZNF277, TRIM4, GSTZ1, AGBL2, RETREG1, GNPTG, ARL15, UBAP1, FLVCR2, PMS2, ANKRD10, URGCP-MRPS24, SIK3, FOXO1,
C22orf15, ARHGEF12, DUSP16, DBI, SPRYD4, LOC100507564, PRRG4, NCK2, MGAT5, GGNBP2, INSR, SLC26A1, ZNF189, RAPH1, FOXO4, LOC100289495, MLLT6, EPS8L1, TTLL12, NHERF1, LIN7C, PSMG3-AS1, ETNK1, ASL, HECTD3,
C1orf116, KIF9-AS1, GRB2, BCL2L15, SELENOI, AIMP2, XIAP, KMT2E, PCYT2, CYB561, MUC6, ZNF837, CADPS2, WDR38, SREBF1, TMEM187, SRC, SGSM3, PFKFB2, RN7SK, TXNDC11, RAB25, GCLC, ZNF629, RNA28S5,
RPL15, MECP2, NELFB, MELTF-AS1, MAGT1, PCMTD1, MGAT3, MIR564, ITGB7, NLRX1, CNOT4, FAM8A1, ZNF197, MSRA, ACTR3C, MRNIP, ZNF79, MFSD6, WDR45B, RASSF7, CASKIN2, TARBP2, KCNQ4, ACO1, NOS3,
VHL, RN7SL2, ZMYND15, USP3, MIA-RAB4B, RAB11FIP5, PPP3CA, CYP3A7, ABHD15, UBAC1, ACBD4, PRECSIT, DLEC1, ZDHHC1, PROM2, VPS37D, DIPK2A, FRMD8, RBMX2, FAM131A, LOC653739, C10orf143, CLMB, RTN4IP1, SLC22A5,
ACVR1, ATRX, H3-5, IGFALS, ST7-AS1, SH3RF1, MORF4L2-AS1, ARAP1-AS2, CA13, LOC100131655, PPTC7, AGAP1, FAM117B, RDH11, ACAD10, UBE2H, PDPK1, SULT1A2, KIF21A, YIPF6, MAST4, BRCC3, IDH1, MAP4, SNX33,
KAT8, ARHGEF40, LOC440028, PATJ, TALDO1, ATG2A, MED19, NFIB, HIP1R, RBM41, VLDLR, ZER1, RPL35, ADCY10, LURAP1L, HSBP1L1, XYLT2, RIGI, ZNF267, GPR108, TXNIP, PRDM10, PRDM4, RPL12, NUDT8,
IQCN, GUCD1, OTUB1, OGFRP1, RPLP2, CDK6, CC2D2A, THRA, AK3, MACROD2, GRK5, SMURF1, CREBBP, RAPGEFL1, PARP4, ANXA11, RLIM, FUT4, NUP42

Low expression (363):
CWC27, BDH2, SNORD52, SNORD100, STIMATE, SNORD69, ZNF674-AS1, NPRL2, INPP4A, SNORA51, TUBB, DUSP12, LOC100506023, EID2B, NEK4, NTAN1, ALG9, CEP250, RAB8B, NVL, KIFAP3, ZNF613, DLAT, BAP1, SNORD42A,
REXO2, ACAT1, LARS1, ERCC2, SMYD3, PFDN4, ARIH2, POGLUT2, KIF3A, CDKN2D, BBS7, PTS, SNORD48, ALKBH8, STARD9, SNORD19, STMN1, SNORD19B, TDRKH, PPP1R18, RASIP1, C18orf54, ZNF615, KLC3, FDXACB1,
DONSON, PRCP, CCDC66, MUSTN1, ZNF350, TRAIP, DSN1, PARP2, TGFBR1, MYO1F, BNIP2, NFKBID, TBC1D31, CHML, SAXO6, KIF23, MVB12A, SLC35D4, SNORD63, CCP110, NEK1, FIRRM, PTTG1, STIMATE-MUSTN1, CEP128,
SNORD21, TPX2, PRC1, OXCT1, ST3GAL2, RHEBL1, TBCEL, PPOX, TBCB, CEP57L1, ALKBH2, CCDC15, KNSTRN, SNORA13, ABHD8, RSU1, DEGS1, RCN2, MANF, MEIS1, KDM4D, SMC2, C17orf100, TUBA1B, SPDL1,
NKIRAS1, TMEM268, CEP78, FKBP14, SNORD23, CDK1, RAD1, ATP1B3, RASSF1, RAD54B, ACTR10, ARSK, IFT56, AP4E1, RNASEH2A, SNHG21, DCUN1D5, HSD17B6, SLC39A3, TMEM67, P3H1, UQCC2, CHIC1, GSEC, FBXO25,
NUF2, DIXDC1, DSCC1, TAF1A, AKAP6, PRC1-AS1, ARMC2, TACC1, KBTBD6, PPT1, DHX57, ZC2HC1A, PDHB, IFT122, CDKN3, PPP2R5D, GNL3, TMEM145, PIH1D2, KIF20A, SLC31A2, AKAP7, SKIDA1, NCAPG, CELF3,
GGH, AIDA, SNORD56, MIA3, ZC3HC1, SNORA2C, CEP55, ZNF563, TMEM237, ACOT7, BUB1B, CPAP, KIF2C, ARHGAP19, NUDT6, ZNF253, LRRC40, ARSB, ST3GAL4, PRSS54, ZNF175, SLC25A35, FAM13A-AS1, USP28, RTEL1,
BCAT2, FLYWCH2, ZNF10, MPP2, MED20, TMCC2, CA5B, SMG1P7, RECQL4, SEC22C, PDCD5, MSTO2P, CDK5RAP2, TEX30, DNAH14, PAPPA, SNORD101, GPR180, EFHC1, HEMK1, FANCI, RBM6, SELENOK, PDK3, SNORA71B,
TCEANC2, ZNF555, ZNF595, ARHGAP11A, CYLD, KIF26B, ANP32E, RTTN, AASDHPPT, SNORD33, HEXA, PHTF2, ZWILCH, SNORD47, PGBD1, ZW10, SAE1, SNORA4, MEAF6, MSTO1, FTO, PACC1, HAUS5, SGO2, GRAMD1A,
DESI2, MAD2L2, IARS1, WDR62, POLE2, ZFP69B, EML6, SLC7A6, EEF1E1, NT5DC2, KIF14, TMEM266, RHOBTB3, HACE1, TAF2, DSTYK, STARD5, GAL3ST3, SNORA55, CENPF, ZNF23, SUCO, C3orf18, CENPE, ZFP30,
CGRRF1, TFDP2, ZNF286B, CC2D2B, ATG4C, EXO1, ERCC1, NISCH, RACGAP1, ZNF114, HBS1L, POC1A, GTF2H4, IGFLR1, NDRG3, CCT5, SGTB, NUP155, MIR1248, WFDC3, ENTPD1, KCTD6, NDUFAF6, CACNA2D2, POLR2K,
SKIL, NKAPD1, KLHDC8B, HNRNPH1, IKBIP, WASH7P, TEKT4P2, TRDMT1, MIR4453HG, SLF1, TIMM17A, ELP1, CDC25C, TRIP13, PPIL1, HJURP, CENPL, SLC37A2, PRSS53, ITGB3BP, KTN1-AS1, LRR1, DLL3, NEMP1, TCF19,
RAB28, CCNA2, BRIX1, DALRD3, TBCE, ZBTB49, NSL1, HNRNPH3, GTF2A2, C4orf46, RAG2, SNORD83A, ARID3A, DLGAP5, NUDCD1, LIN7B, INKA1, LRP4-AS1, SLC26A4, MYO5A, MCM8, PHF19, SPAG5, CIP2A, ATAD2,
GLT8D1, IPO9, ACYP1, ODF2L, EXOC5, QRICH1, SNORD54, SMC4, POLR1G, NEU1, SNORD16, PGAP1, CDK5RAP1, NUP93, PIF1, TTC4, RAD17, MAPRE1, NIPSNAP3A, ZNF93, DNMT3B, LOC100507634, PCGF6, CKS1B, ARNT,
TANGO6, BIRC2, RUVBL2, CMSS1, IFT25, MYO9A, SNORD38A, NUBPL, SNORD57, TMEM65, KATNAL1, CETN3, RUMY2
